Organism: Homo sapiens
Source: Rat Genome Database disease ontology annotations
Further genes annotated only to more specific terms: 7455
Evidence codes: IAGP association of genotype and phenotype; TAS traceable author statement

Genes annotated directly (2):
- MGAT2 (alpha-1,6-mannosyl-glycoprotein 2-beta-N-acetylglucosaminyltransferase): TAS PMID:11805078
- TMPRSS15 (transmembrane serine protease 15): IAGP PMID:11719902

Disease: Congenital, Hereditary, and Neonatal Diseases and Abnormalities
Diseases existing at birth and often before birth, or that develop during the first month of life (INFANT, NEWBORN, DISEASES), regardless of causation. Of these diseases, those characterized by structural deformities are termed CONGENITAL ABNORMALITIES.
Identifier: DOID:9004324
Synonyms: Congenital Disorder; Congenital Disorders; Neonatal Diseases and Abnormalities
Parent terms: is a Developmental Disease
Child terms with annotated genes: Sandestig-Stefanova syndrome (1); genetic disease (6942); Fetal Diseases (348); Infant, Newborn, Diseases (742); Congenital Abnormalities (3703)
